# 8-oxo-GDP phosphatase activity

Organism: Dictyostelium discoideum
Source: Gene Ontology annotations
Aspect: molecular function
Evidence codes: IBA biological aspect of ancestor

Catalysis of the reaction 8-oxo-GDP + H2O = 8-oxo-GMP + phosphate.

Genes annotated directly (1):
- MTH (7,8-dihydro-8-oxoguanine triphosphatase): enables, IBA

Identifier: GO:0044716
Parent terms: is a nucleoside diphosphate phosphatase activity
